Organism: Drosophila melanogaster
Source: Gene Ontology annotations
Aspect: biological process
Evidence codes: IEA electronic annotation

Genes annotated directly (2):
- kdn (knockdown): involved in, IEA
- ATPCL: involved in, IEA

GO term: citrate metabolic process
The chemical reactions and pathways involving citrate, 2-hydroxy-1,2,3-propanetricarboxylate. Citrate is widely distributed in nature and is an important intermediate in the TCA cycle and the glyoxylate cycle.
Identifier: GO:0006101
Synonyms: citrate metabolism
Parent terms: is a tricarboxylic acid metabolic process
